# amino acid metabolic process

Organism: Candida albicans SC5314
Source: Gene Ontology annotations
Aspect: biological process
Evidence codes: IBA biological aspect of ancestor; IDA direct assay; IEA electronic annotation; IGI genetic interaction; IMP mutant phenotype; ISS sequence or structural similarity

The chemical reactions and pathways involving amino acids, carboxylic acids containing one or more amino groups.

Genes annotated directly (7):
- ADR1 (DNA-binding transcription factor): acts upstream of or within, IMP PMID:40497710
- CAALFM_CR08000CA (uncharacterized protein): involved in, IBA
- LPD1 (dihydrolipoyl dehydrogenase): acts upstream of or within, ISS PMID:12787355
- MDH1 (malate dehydrogenase): acts upstream of or within, IMP PMID:40497710
- MET6 (5-methyltetrahydropteroyltriglutamate-homocysteine S-methyltransferase): acts upstream of or within, IGI with MET6 PMID:16083849; IDA PMID:19324024
- PCK1 (phosphoenolpyruvate carboxykinase): acts upstream of or within, IMP PMID:40497710
- SKY2: acts upstream of or within, IMP PMID:37082713

Genes annotated directly: acts upstream of or within, IEA (13):
- AAT1 (aspartate transaminase)
- AAT21 (aspartate transaminase)
- AAT22 (Aat22p)
- ARG3 (ornithine carbamoyltransferase)
- CAALFM_C306280WA (L-serine/L-threonine ammonia-lyase)
- CAALFM_C704210CA (uncharacterized protein)
- CAALFM_CR04880WA (threonine aldolase)
- CAALFM_CR10170CA (asparaginase)
- CHA1 (Cha1p)
- GDH3 (glutamate dehydrogenase (NADP(+)))
- HOM2 (aspartate-semialdehyde dehydrogenase)
- THR4 (threonine synthase)
- URA2 (bifunctional carbamoylphosphate synthetase/aspartate transcarbamylase)

Further genes annotated to more specific terms (158):
ABZ1, ADH1, ALA1, ALD6, ARG1, ARG2, ARG4, ARG5,6, ARG8, ARG83, ARO1, ARO2, ARO3, ARO4, ARO7, ARO8, ARO80, ARO9, ASN1, BAT21, BAT22, BNA31, BNA4, CAALFM_C101530CA, CAALFM_C103440CA,
CAALFM_C104030WA, CAALFM_C105610WA, CAALFM_C107840WA, CAALFM_C108490WA, CAALFM_C111100WA, CAALFM_C111610CA, CAALFM_C112240CA, CAALFM_C113030CA, CAALFM_C200390CA, CAALFM_C201160WA, CAALFM_C201860CA, CAALFM_C206350CA, CAALFM_C210460CA, CAALFM_C303470WA, CAALFM_C405640CA, CAALFM_C500800CA, CAALFM_C502820CA, CAALFM_C504710WA, CAALFM_C600210WA, CAALFM_C600390WA, CAALFM_C601050WA, CAALFM_C602960WA, CAALFM_C703640CA, CAALFM_C703650WA, CAALFM_C703660CA,
CAALFM_CR03110WA, CAALFM_CR03350CA, CAALFM_CR03400WA, CAALFM_CR05440WA, CAALFM_CR09010CA, CAR1, CAR2, CBF1, CDC60, CDG1, CPA1, CPA2, CTR9, CYS3, CYS4, DAO1, DAO2, DED81, DFR1, DPS1-1, ECM42, EHD3, FDH1, FDH3, FRS1,
FRS2, GAD1, GCN2, GCV1, GCV2, GCV3, GDH2, GLN1, GLN4, GLT1, GLY1, GRS1, GUS1, HIS1, HIS3, HIS4, HOM3, HOM6, HPD1, HTS1, IFG3, ILS1, ILV1, ILV2, ILV3,
ILV5, ILV6, KRS1, LAP3, LEU2, LEU4, LEU42, LYS1, LYS12, LYS2, LYS21, LYS22, LYS4, LYS5, LYS9, MES1, MET1, MET13, MET15, MET2, MEU1, MIS11, MSF1, MSK1, MSM1,
MST1, MSW1, NAM2, NIT3, PHA2, PRO1, PRO3, PRS, PRS1, PUT1, PUT2, SAH1, SER1, SER2, SES1, SHM1, SHM2, SNZ1, STR2, THR1, THS1, TRP1, TRP2, TRP3, TRP4,
TRP5, TYR1, TYS1, UGA1, UGA11, UGA2, VAS1, WRS1

Identifier: GO:0006520
Synonyms: cellular amino acid metabolic process; cellular amino acid metabolism
Parent terms: is a primary metabolic process
Child terms with annotated genes: arginine metabolic process (12); aspartate metabolic process (3); glutamate metabolic process (6); amino acid biosynthetic process (76); amino acid catabolic process (39); aromatic amino acid metabolic process (30); branched-chain amino acid metabolic process (13); amino acid activation (38); proteinogenic amino acid metabolic process (113); non-proteinogenic amino acid metabolic process (25)
